# GDP-Man:Man(2)GlcNAc(2)-PP-Dol alpha-1,6-mannosyltransferase activity

Organism: Sus scrofa
Source: Gene Ontology annotations
Aspect: molecular function
Evidence codes: IEA electronic annotation

Catalysis of the reaction: an alpha-D-Man-(1->3)-beta-D-Man-(1->4)-beta-D-GlcNAc-(1->4)-alpha-D-GlcNAc-diphospho-di-trans,poly-cis-dolichol + GDP-alpha-D-mannose = an alpha-D-Man-(1->3)-[alpha-D-Man-(1->6)]-beta-D-Man-(1->4)-beta-D-GlcNAc-(1->4)-alpha-D-GlcNAc-diphospho-di-trans,poly-cis-dolichol + GDP + H+.

Genes annotated directly (1):
- ALG2 (ALG2 alpha-1,3/1,6-mannosyltransferase): enables, IEA

Identifier: GO:0102704
Parent terms: is a alpha-1,6-mannosyltransferase activity; is a GlcNAc(2)-PP-Dol mannosyltransferase activity
